Myotis daubentonii: curated Gene Ontology annotations
Source: UniProt-GOA
Evidence codes: ISS sequence or structural similarity

mitochondrial inner membrane (cellular component, GO:0005743)
- MT-CYB (Cytochrome b): located in, ISS
